Organism: Aspergillus nidulans FGSC A4
Source: Gene Ontology annotations
Aspect: molecular function
Evidence codes: IBA biological aspect of ancestor; IEA electronic annotation

Genes annotated directly (1):
- ANIA_08075: enables, IBA; IEA

GO term: deoxyhypusine synthase activity
Catalysis of the reaction: [eIF5A-precursor]-lysine + spermidine = [eIF5A-precursor]-deoxyhypusine + propane-1,3-diamine. Four sub-reactions have been identified,in which the intermediates remain tightly associated with the enzyme: spermidine + NAD+ = dehydrospermidine + NADH; dehydrospermidine + [enzyme]-lysine = N-(4-aminobutylidene)-[enzyme]-lysine + propane-1,3-diamine; N-(4-aminobutylidene)-[enzyme]-lysine + [eIF5A-precursor]-lysine = N-(4-aminobutylidene)-[eIF5A-precursor]-lysine + [enzyme]-lysine; N-(4-aminobutylidene)-[eIF5A-precursor]-lysine + NADH + H+ = [eIF5A-precursor]-deoxyhypusine + NAD+.
Identifier: GO:0034038
Parent terms: is a transferase activity, transferring alkyl or aryl (other than methyl) groups
